# ZNF177 (zinc finger protein 177)

Organism: Homo sapiens
Source: ChEA3 tissue library, circulatory
Content: genes co-expressed with the factor in samples of this tissue

Co-expressed genes (300):
FTLP2, LY86, CCRL2, MTCO2P2, HMGB1P21, FTLP8, CCL3L3, HCAR3, TRGC2, ATP5PF, CAMTA1, SPP1, HES5, MTCYBP4, CCL3L1, RP11-692N5.2, AKR1D1, CCL18, DPYS, TIMM8BP2, HLA-DRB7, FTLP3, PLA2G7, TXNP3, RP11-758G22.1,
HIGD1B, SLC4A10, FTL, HSPE1P1, CD300LF, CXCL3, MRPS36P1, ARC, RP11-686D22.10, CDH16, KLF10, FTLP5, RP11-471J7.1, RP11-368J21.3, CXCL2, ZFAND2A, KMO, RP11-134E15.2, NFKBIA, CA2, FCER1G, TYROBP, RP11-294J22.5, UNCX, CCL3,
TRAPPC2B, HSPE1P3, CSTB, GNLY, SLC22A1, RPL5P34, RP11-361A23.2, RP11-419L20.2, RP3-369A17.6, SLAMF7, TRAV6, MMP7, NACA3P, MAP1LC3B2, MFSD2A, HMGB1P3, APOC1, HES1, RP11-404F10.6, RP11-65B23.3, CCL20, CD83, AK6, ECRG4, VPS29,
BCL2A1, GADD45B, RP3-468K18.5, SNX10, MTND1P23, RP11-251G23.2, G0S2, DNAI2, CCDC152, RP11-817O13.1, TXN, MOGAT1, C1orf54, SRP14, RP11-807C20.2, MREG, IGSF6, RP4-765C7.2, FOLR2, EAF2, NMB, ABCB5, DNAJB1, HLA-DRB3, TRAC,
CSF2, OSM, MAP3K8, ZNHIT1P1, XCL2, FTLP15, TIMCCP1, MRPS10P1, NCF4, PSME2, GMFG, ELOC, CH17-8C20.5, MMP12, MS4A4A, POMP, AC109638.1, NR4A2, SMIM26, TMIGD3, AMZ2P1, NRBF2P3, RPL21P38, ATP5MK, PLEK,
CD80, RPS23P8, ANKRD49, KRTAP3-2, OSER1, DLX5, CCL4, TSLP, NDUFC2-KCTD14, TM4SF19-DYNLT2B, HLA-DRB1, LRRC69, IGHVII-30-43, NDUFB6, TMEM70, RPS7P3, MMP9, LY96, AC079199.2, TRGC1, RPP21, RPL36AL, RP11-3J10.7, MED7, TDO2,
PLAUR, TM4SF19, SDS, HLA-DRB5, ATP6V1G1, IGFLR1, APOC4-APOC2, TRBC1, CCR5, CHURC1-FNTB, SNRPGP14, RP11-416L21.2, HSPA1A, RPS14P8, FTLP1, GCHFR, C1QA, NGDN, RPS27P27, KLRB1, MED30, UBBP4, LAMTOR5P1, GMPSP1, DPY30,
APOE, ID2, THEMIS, TRGJ1, TRGJ2, MRPS18C, AQP9, KRT17, ZNF706, HLA-DMA, CTSS, TZMP1, RPL21P12, TTC32, SS18L2, PSMC1P5, WTAP, NOP10, TMIGD2, UQCR10, TMEM176B, CLLU1-AS1, RP4-756H11.5, PBDC1, HEATR9,
HSPE1P4, UBASH3A, VMO1, ICAM4, FOS, VAMP8, C2orf76, EID3, CLVS1, COA3, CHRNA6, LYSMD4, TMEM35B, CASKP1, CASP1, ATP6V1F, POLR1H, LAMTOR5, EIF4A3, NDUFB2, RP3-477M7.6, TRAT1, ATP5F1EP2, OVOL1, LILRA4,
MRPL32, NDUFC1, CTC-554D6.1, FABP5, GLA, MTCP1, CD40LG, CALHM6, IL2RG, HCAR2, FTLP14, GGTA1P, FABP5P12, PRR13P7, RPS15AP38, BAALC, RBX1, AIF1, NANOGNBP3, CAMP, CKS2, MED4, IFITM2, IFI30, BIRC3,
CIAO2A, CTD-2062F14.2, EOMES, METTL18, SERF1A, HS3ST2, SERF2, PRF1, TRIM36, RP11-12A2.1, ATP5MG, RP11-34P1.2, ZCCHC10, CLIC4P1, RGS17P1, RP11-1035H13.3, RWDD4P2, TXNP1, ELOVL7, MTCO1P40, CD3D, CARD16, TREM2, LEKR1, CPVL,
CLDND1, MRPL36, TIPARP, MICOS10, NDUFB8, S100A3, LTA, CFHR1, SIGLEC12, ZNF267, RP11-49K24.6, DNAJC19P9, ADAM30, HEY1, GEM, COX7A1, PKD2L2, LCK, RP11-272G22.3, PAIP2, NINJ1, ZP3, HSPD1P6, SLAMF1, SRPK2P1
